Cell type: Hair follicle epithelial cell, Hair follicle
Species: Mus musculus
Database: CellMarker 2.0
Papers: CD49f high Defines a Distinct Skin Mesenchymal Stem Cell Population Capable of Hair Follicle Epithelial Cell Maintenance. The Journal of investigative dermatology 2019 (PMID 31494092)
Tissue: Hair follicle
Condition: normal

Marker genes (2):
- Edar (ectodysplasin-A receptor): experiment (PMID 31494092)
- Sox9 (SRY (sex determining region Y)-box 9): experiment (PMID 31494092)
